GO term: long-chain fatty acid import into peroxisome
Species: Caenorhabditis elegans
Database: Gene Ontology annotations
Description: The directed movement of a long-chain fatty acid into a peroxisome. A long-chain fatty acid has an aliphatic tail containing 13 to 22 carbons.
Identifier: GO:0015910
Synonyms: peroxisomal long-chain fatty acid import; peroxisomal long-chain fatty acid uptake
Parent terms: is a long-chain fatty acid transport; is a peroxisomal membrane transport; is a intracellular lipid transport; is a fatty acid transmembrane transport
Aspect: biological process
Evidence codes: IBA biological aspect of ancestor; IEA electronic annotation

Genes annotated directly (5):
- pmp-1 (ABC transporter domain-containing protein): involved in, IEA; IBA
- pmp-2 (Peroxisomal Membrane Protein related): involved in, IEA; IBA
- pmp-3 (ATP-binding cassette sub-family D member 4): involved in, IBA
- pmp-4 (ABC transporter domain-containing protein): involved in, IBA
- pmp-5 (ABC transmembrane type-1 domain-containing protein;ABC transporter domain-containing protein): involved in, IBA
